microRNA set: metanephric mesenchyme morphogenesis (GO:0072133)
Species: Homo sapiens
Database: miEAA, GO Annotations indirect mature

microRNAs (4):
hsa-miR-451a hsa-miR-21-5p hsa-miR-93-5p hsa-miR-200c-3p
